PMC9646482-mmc9.xlsx-ST9B MR-assoc-pleiotropic P-Unnamed 2 NR3C2
Homo sapiens, Enrichr library Rummagene transcription factors

Study: PMC9646482
Set type: gene sets mined from supplementary tables of open-access papers
Resource: https://rummagene.com/

Genes (20):
CD109 CD68 F10 FCGR3A FCGR3B FGG FUT8 GSTO1 IL1R2 IL1RN IL33R KLB MST1 MST1L PRCP S100A7 S100A7A S100A7P3 SERPINA1 TAPBP
